LINC01653
Homo sapiens, Enrichr library lncHUB lncRNA Co-Expression

Set type: genes whose expression correlates most with the named gene across public RNA-seq samples
Resource: https://amp.pharm.mssm.edu/lnchub/

Genes (100):
ABCD3, AFF3, ANK1, ATRNL1, BAG4, BHLHE40, BTRC, CACNG1, CCDC117, CCDC85A, CEP15, CHD1, CIMIP5, CLSTN2, CNGA3, COMMD3-BMI1, DDHD2, DUXB, DYNC1LI1, EEIG2, EIF3H, EPHX4, ERLIN2, FAM234B, GABRA1,
GABRB3, GATA3, GDAP1, GPATCH2, GRM4, H2AC6, H2BC21, H2BC26, H2BC6, HCAR1, HDC, HEBP1, HGSNAT, INCA1, INSYN2A, ITPR2, KAT6A, KCNC1, KCNE4, KCTD6, KITLG, KLHDC10, LETM2, LSM1, MATN3,
MED13L, NBPF4, NBPF6, NELL1, NET1, NOVA1, NSD3, NTRK3, PABIR2, PANK3, PAXIP1, PCDH19, PHF3, PLPBP, PLPP5, PRLR, PTPRQ, PVALB, RAB11FIP1, RAD21, RAP1GDS1, RASSF6, RNF170, SAYSD1, SCUBE3,
SEMA5A, SPAG6, SPATA17, SPMIP5, ST6GALNAC5, STAU2, SYDE2, SYTL4, TAPT1, TBC1D12, TBC1D9, TBL1X, TCEAL1, TCEAL4, TLE3, TM2D2, TRPS1, TSPAN13, UGCG, ULK2, VDAC3, VSTM2A, WBP11, ZFX, ZNF703
